negative regulation of extrinsic apoptotic signaling pathway
Xenopus tropicalis, Gene Ontology annotations

Any process that stops, prevents or reduces the frequency, rate or extent of extrinsic apoptotic signaling pathway.

Identifier: GO:2001237
Synonyms: negative regulation of extrinsic apoptotic signalling pathway
Parent terms: is a negative regulation of apoptotic signaling pathway; is a regulation of extrinsic apoptotic signaling pathway
Regulates: negatively regulates extrinsic apoptotic signaling pathway
Child terms with annotated genes: negative regulation of extrinsic apoptotic signaling pathway via death domain receptors (6); negative regulation of extrinsic apoptotic signaling pathway in absence of ligand (4)
Aspect: biological process
Evidence codes: IBA biological aspect of ancestor

Genes annotated directly: involved in, IBA (4):
lgals3, src, LOC116406955, LOC100496148

Further genes annotated to more specific terms (10):
faim, grina, eya2, faim2, rnf34, tmbim1, rffl, eya3, eya1, eya4
